Kinase: SGK1 (serum/glucocorticoid regulated kinase 1)
Species: Homo sapiens
Database: KEA3, ARCHS4.coexp library
Content: genes co-expressed with the kinase across public RNA-seq samples

Co-expressed genes (300):
SRGAP2, LY96, CD68, NINJ1, PTAFR, NEDD9, FNIP2, OTUD1, RNASET2, ATP6V1B2, NR4A1, OGFRL1, GPX1, TMEM119, C5AR1, PER1, MS4A4A, ETS2, BIN1, CH25H, PDE4A, RAB20, SRGN, TRIB1, NR4A2,
NAGA, FCAR, CCL2, GLDN, PPP1R15A, RGCC, PILRA, TREM1, CTSB, EGR3, LGALS9, CSF2RA, FCGR1CP, TBXAS1, KCNK13, SOCS6, ABCG1, SAMSN1, GLULP5, GRN, TM6SF1, THEMIS2, ID2, SIGLEC8, LHFPL2,
GNA13, CD4, CYFIP1, GPR34, IL1RAP, VASH1, MYO7A, CXCL16, NPL, HLA-DRB5, HLA-DMB, IRAK2, FPR1, IFITM10, DHRS9, FCGRT, FMNL3, C3AR1, PIK3R5, PADI2, MAP2K3, IRAK3, PLD4, TNFRSF1B, DUSP8P5,
HBEGF, NR4A3, SLC15A3, IGSF6, FCER1G, LTC4S, FMN1, SERTAD1, RHOB, TYMP, ICOSLG, PLAUR, JDP2, BCL2A1, STX11, PNP, KCNQ1, GPR84, RAB31, RNF149, SPHK1, TNFSF12-TNFSF13, USP36, CLEC7A, HLA-DRA,
SLC8B1, LONRF3, ADGRE2, ATP1B3, GPNMB, CEBPB, PSAP, HAVCR2, DAGLB, ITPRIP, TLR1, SH3TC1, C1QC, KRT8P42, ZFP36, ARID5A, FGD4, LY86, CCRL2, SPP1, HLA-DRB3, LILRB4, CLN8, HLA-DPB1, CCL3,
FCGR2C, PLEK, GSTM2, NFKBID, ACSL1, SYNDIG1, LCP2, MERTK, PDGFB, CCL4L2, APOC4-APOC2, CD84, BHLHE41, BEST1, BRI3, METRNL, THBD, RASSF4, LGMN, SAT1, TBC1D8, P2RY12, SLC7A7, SNX9, PDE8A,
DUSP6, SLC31A2, MSR1, PPARD, TIPE3, FTL, TYROBP, NFKBIZ, CSF1R, WDR91, AKAP13, ITGAX, CHSY1, BNIP3P37, MGAT1, TREM2, NLRP3, CCL4, DOCK4, ADAM28, CAPG, LYVE1, HLA-DRB1, MPP1, FCGR1BP,
STX4, FOLR2, KLHL6, ALOX5, ALOX5AP, LAIR1, HLA-DQB1, RNASE6, RELT, LPCAT2, RNF130, CCL3L3, PTPRE, ARHGAP26, B3GNT5, SFMBT2, KLF6, GPX1P1, CEBPD, CTTNBP2NL, ADGRD2, SIGLEC10, P2RX4, C3, CD14,
FAM20A, OSM, RPL32P1, CD302, ABL2, BTG2, MCL1, PLK3, ITPR2, FCGBP, SPRY2, TOM1, MFSD2A, NPC2, RGS1, CREM, SLC16A10, ZNF331, HLA-DRB4, HLA-DMA, IFNGR1, HLA-DPA1, IFI30, A2M, VMO1,
SLCO2B1, AIF1, PI4K2A, TLR2, ST6GAL1, RASGEF1C, ASAH1, SLC37A2, CD163, PLXDC2, TMIGD3, RNF144B, MANBA, DUSP1, CD86, VSIG4, CD300LB, TMEM52B, FTH1, IFNGR2, SH2B3, GPR183, APOC1, CD81, MAFB,
EMILIN2, HLA-DOA, CD300C, REL, MAP3K8, CD83, IL13RA1, ATF3, RHBDF2, CREG1, MKNK1, CSRNP1, SLC2A5, LAPTM5, P2RX7, MS4A7, GLUD1P3, CTSL, AVPI1, TLR4, CCL3L1, IPCEF1, NFATC1, RASGEF1B, SYK,
PLEKHO2, SCIN, SIGLEC9, MMP19, CCR1, TAMALIN, TNFSF13, ADORA3, NFIL3, C1QB, SLC11A1, CD53, TLR7, ADAP2, OLR1, APOE, EGR2, KLF4, GK, C1QA, CD74, IL18, PALD1, FCGR1A, MS4A6A
